Organism: Dictyostelium discoideum
Source: Gene Ontology annotations
Aspect: biological process
Evidence codes: IBA biological aspect of ancestor; IDA direct assay; IEA electronic annotation; TAS traceable author statement

Genes annotated directly (2):
- iptA (hypothetical protein): involved in, IDA PMID:18216168; IEA
- DDB_G0281309 (hypothetical protein): involved in, TAS PMID:38978539; IEA; IBA

GO term: cytokinin biosynthetic process
The chemical reactions and pathways resulting in the formation of cytokinins, a class of adenine-derived compounds that can function in plants as growth regulators.
Identifier: GO:0009691
Synonyms: cytokinin anabolism; cytokinin biosynthesis; cytokinin formation; cytokinin synthesis
Parent terms: is a cytokinin metabolic process; is a hormone biosynthetic process
